Organism: Danio rerio
Source: FishEnrichr library GO Biological Process 2018
Set type: genes annotated to a Gene Ontology biological process

Genes (51):
- naa35 (N-alpha-acetyltransferase 35, NatC auxiliary subunit)
- pdgfab (platelet-derived growth factor alpha polypeptide b)
- ccnb2 (cyclin B2)
- fgf19 (fibroblast growth factor 19)
- recql4 (RecQ helicase-like 4)
- ccnd1 (cyclin D1)
- bace1 (beta-secretase 1)
- rtkn2 (rhotekin 2)
- ccno (cyclin O)
- bmp4 (bone morphogenetic protein 4)
- tcf7l1a (transcription factor 7 like 1a)
- btc (betacellulin, epidermal growth factor family member)
- cntf (ciliary neurotrophic factor)
- adcyap1a (adenylate cyclase activating polypeptide 1a)
- fgfr3 (fibroblast growth factor receptor 3)
- pdf (peptide deformylase, mitochondrial)
- jund (JunD proto-oncogene, AP-1 transcription factor subunit)
- dnph1 (2'-deoxynucleoside 5'-phosphate N-hydrolase 1)
- june (JunE proto-oncogene, AP-1 transcription factor subunit)
- fgf1a (fibroblast growth factor 1a)
- ccnb1 (cyclin B1)
- ccnd3 (cyclin D3)
- fgfr4 (fibroblast growth factor receptor 4)
- igf1 (insulin like growth factor 1)
- ccnjl (cyclin J like)
- ccna2 (cyclin A2)
- tcf7l1b (transcription factor 7 like 1b)
- ccni (cyclin I)
- ccnb3 (cyclin B3)
- fgfr2 (fibroblast growth factor receptor 2)
- rptor (regulatory associated protein of MTOR, complex 1)
- junbb (JunB proto-oncogene, AP-1 transcription factor subunit b)
- cdk2 (cyclin dependent kinase 2)
- m17 (IL-6 subfamily cytokine M17)
- garem1 (GRB2 associated regulator of MAPK1 subtype 1)
- pdgfd (platelet derived growth factor d)
- fmr1 (fragile X messenger ribonucleoprotein 1)
- ccna1 (cyclin A1)
- ccnj (cyclin J)
- adcyap1b (adenylate cyclase activating polypeptide 1b)
- pdgfaa (platelet-derived growth factor alpha polypeptide a)
- pdgfc (platelet derived growth factor c)
- cdkn1bb (cyclin dependent kinase inhibitor 1Bb)
- cops9 (COP9 signalosome subunit 9)
- cnot7 (CCR4-NOT transcription complex, subunit 7)
- ccni2 (cyclin I family, member 2)
- junba (JunB proto-oncogene, AP-1 transcription factor subunit a)
- il11ra (interleukin 11 receptor subunit alpha)
- si:ch211-152f23
- tp53 (tumor protein p53)
- ccnf (cyclin F)

Gene list: positive regulation of cellular process (GO:0048522)
